Relations of Homo sapiens HOXC9 in curated interaction databases, through Pathway Commons

HOXC9 interacts with AHCYL1 (IntAct/BioGRID) [PMID 26186194, 28514442, 33961781]; AHCYL2 (IntAct/BioGRID) [PMID 26186194, 28514442, 33961781]; APBA1 (BioGRID) [PMID 33961781]; ARIH1 (IntAct/BioGRID) [PMID 28514442, 33961781]; BRD4 (IntAct) [PMID 18305892, 22761572]; CBX6 (IntAct/BioGRID) [PMID 20211142]; CIC (BioGRID) [PMID 29844126]; COIL (BioGRID) [PMID 34079125]; CYSRT1 (IntAct/BioGRID) [PMID 32296183]; ELAVL2 (IntAct/BioGRID) [PMID 20211142]; ERBIN (BioGRID) [PMID 33961781]; FBLN5 (BioGRID) [PMID 33961781]; FEV (IntAct/BioGRID) [PMID 35140242]; GMNN (IntAct/HPRD) [PMID 14973489, 22615398]; GTF2A1L (IntAct/BioGRID) [PMID 20211142]; H4C1 (BioGRID) [PMID 30804502]; H4C11 (BioGRID) [PMID 30804502]; H4C12 (BioGRID) [PMID 30804502]; H4C13 (BioGRID) [PMID 30804502]; H4C14 (BioGRID) [PMID 30804502]; H4C15 (BioGRID) [PMID 30804502]; H4C16 (BioGRID) [PMID 30804502]; H4C2 (BioGRID) [PMID 30804502]; H4C3 (BioGRID) [PMID 30804502]; H4C4 (BioGRID) [PMID 30804502].
HOXC9 interacts with H4C5 (BioGRID) [PMID 30804502]; H4C6 (BioGRID) [PMID 30804502]; H4C8 (BioGRID) [PMID 30804502]; H4C9 (BioGRID) [PMID 30804502]; HNRNPH1 (BioGRID) [PMID 26760575]; HOXC13 (IntAct/BioGRID) [PMID 20211142]; HOXD1 (IntAct/BioGRID) [PMID 20211142]; HOXD9 (IntAct/BioGRID) [PMID 20211142]; IDE (IntAct/BioGRID) [PMID 26186194, 28514442, 33961781]; IFNA10 (IntAct) [PMID 33179750]; IFNA21 (IntAct) [PMID 33179750]; IRF9 (IntAct/BioGRID) [PMID 20211142]; KLHL21 (BioGRID) [PMID 33961781]; KRTAP6-2 (IntAct/BioGRID) [PMID 32296183]; LPXN (IntAct/BioGRID) [PMID 25416956, 31515488, 32296183]; MAGED1 (IntAct/BioGRID) [PMID 32296183]; MAPK14 (IntAct/BioGRID) [PMID 26186194, 28514442, 33961781]; MCC (BioGRID) [PMID 33961781]; MSX2 (IntAct/BioGRID) [PMID 32296183]; NDUFA2 (BioGRID) [PMID 33961781]; NDUFS1 (IntAct/BioGRID) [PMID 28514442]; NFKBID (IntAct/BioGRID) [PMID 32296183]; NMI (IntAct/BioGRID) [PMID 20211142]; PAX6 (IntAct/BioGRID) [PMID 32296183]; PAX8 (IntAct/BioGRID) [PMID 32296183].
HOXC9 interacts with PBX2 (IntAct/BioGRID) [PMID 32296183]; PCGF2 (IntAct/BioGRID) [PMID 20211142]; PIGT (IntAct/BioGRID) [PMID 28514442, 33961781]; POLR2D (IntAct/BioGRID) [PMID 20211142]; POLR3D (IntAct/BioGRID) [PMID 20211142]; POU2AF1 (IntAct/BioGRID) [PMID 32296183]; POU2F1 (IntAct/BioGRID) [PMID 20211142]; PTBP3 (IntAct) [PMID 22575643]; RAF1 (IntAct) [PMID 37045861]; S100A2 (BioGRID) [PMID 33961781]; S100P (BioGRID) [PMID 33961781]; SLX4 (IntAct) [PMID 19596235]; SPMIP9 (IntAct/BioGRID) [PMID 32296183]; TLE5 (IntAct/BioGRID) [PMID 32296183]; TLX3 (IntAct/BioGRID) [PMID 35140242]; UFSP1 (IntAct/BioGRID) [PMID 32296183]; VAMP3 (BioGRID) [PMID 33961781]; ZFP36 (IntAct/BioGRID) [PMID 20211142]; ZMYND12 (IntAct/BioGRID) [PMID 32296183]; ZNF384 (IntAct/BioGRID) [PMID 20211142].
HOXC9 is in a complex with GMNN (IntAct) [PMID 14681455, 14973489].